Relations of Homo sapiens PLAC1 in curated interaction databases, through Pathway Commons

PLAC1 interacts with BRD8 (IntAct/BioGRID) [PMID 26186194, 28514442, 33961781]; CGB3 (BioGRID) [PMID 33961781]; CGB5 (BioGRID) [PMID 33961781]; CGB8 (BioGRID) [PMID 33961781]; DMAP1 (IntAct/BioGRID) [PMID 26186194, 28514442, 33961781]; EP400 (IntAct/BioGRID) [PMID 26186194, 28514442, 33961781]; EPC1 (IntAct/BioGRID) [PMID 26186194, 28514442, 33961781]; EPC2 (IntAct/BioGRID) [PMID 26186194, 28514442, 33961781]; GPIHBP1 (BioGRID) [PMID 33961781]; ING3 (IntAct/BioGRID) [PMID 26186194, 28514442, 33961781]; KAT2A (IntAct/BioGRID) [PMID 28514442, 33961781]; KAT5 (IntAct/BioGRID) [PMID 26186194, 28514442, 33961781]; MBTD1 (IntAct/BioGRID) [PMID 26186194, 28514442, 33961781]; MEAF6 (IntAct/BioGRID) [PMID 26186194, 28514442, 33961781]; MORF4L1 (IntAct/BioGRID) [PMID 26186194, 28514442]; MRGBP (BioGRID) [PMID 26186194]; OBSL1 (IntAct/BioGRID) [PMID 26186194, 28514442, 33961781]; ST14 (BioGRID) [PMID 33961781]; SUPT20H (BioGRID) [PMID 26186194, 33961781]; SUPT7L (IntAct/BioGRID) [PMID 26186194, 28514442, 33961781]; TADA1 (IntAct/BioGRID) [PMID 26186194, 28514442, 33961781]; TAF5L (IntAct/BioGRID) [PMID 26186194, 28514442, 33961781]; TRRAP (IntAct/BioGRID) [PMID 26186194, 28514442, 33961781]; VPS72 (IntAct/BioGRID) [PMID 26186194, 28514442, 33961781]; YEATS4 (BioGRID) [PMID 26186194].